Organism: Homo sapiens
Source: Harmonizome dataset DisGeNET Gene-Disease Associations
Set type: disease
Association: gene-disease associations curated from genetic association studies
Measurement: genetic association by data aggregation from genome-wide association and other genetic association studies

Genes (7):
- AS3MT (arsenite methyltransferase)
- CDKN2A (cyclin dependent kinase inhibitor 2A)
- CTNNB1 (catenin beta 1)
- IMP3 (IMP U3 small nucleolar ribonucleoprotein 3)
- KRAS (KRas proto-oncogene, GTPase)
- LATS1 (large tumor suppressor kinase 1)
- SOX10 (SRY-box transcription factor 10)

Set: Glandular Neoplasms
Link: https://www.disgenet.org/browser/0/1/0/C0205854
